Gene set: GOBP_I_KAPPAB_PHOSPHORYLATION
Species: Mus musculus
Database: MSigDB 2026.2.Mm, GO biological process
Description: I-kappaB phosphorylation
Exact source: GO:0007252

Members (9):
Chuk Ddrgk1 Elp1 Erc1 Ikbkb Map3k7 Saa3 Tlr4 Usp25
